Organism: Danio rerio
Source: FishEnrichr library GO Biological Process GeneRIF Predicted zscore
Set type: genes predicted for the term from their co-expression with genes already linked to it

Genes (118):
- acvr1l (activin A receptor, type 1 like)
- akap12b (A-kinase anchoring protein 12b)
- amotl2a (angiomotin like 2a)
- anln (anillin, actin binding protein)
- apela (apelin receptor early endogenous ligand)
- arf1 (ARF GTPase 1)
- asb11 (ankyrin repeat and SOCS box containing 11)
- aurka (aurora kinase A)
- bmp2b (bone morphogenetic protein 2b)
- brd2a (bromodomain containing 2a)
- ccnd1 (cyclin D1)
- ccne1 (cyclin E1)
- cdc25b (cell division cycle 25B)
- cdh1 (cadherin 1, type 1, E-cadherin (epithelial))
- cdk9 (cyclin dependent kinase 9)
- cdt1 (chromatin licensing and DNA replication factor 1)
- cenpw (centromere protein W)
- chd7 (chromodomain helicase DNA binding protein 7)
- chd8 (chromodomain helicase DNA binding protein 8)
- cnot8 (CCR4-NOT transcription complex, subunit 8)
- ctbp1 (C-terminal binding protein 1)
- ctcf (CCCTC-binding factor (zinc finger protein))
- ctnna1 (catenin alpha 1)
- ctnnb2 (catenin, beta 2)
- cyp26a1 (cytochrome P450 family 26 subfamily A member 1)
- ddx27 (DEAD-box helicase 27)
- ddx39ab (DExD-box helicase 39Ab)
- desi2 (desumoylating isopeptidase 2)
- dkc1 (dyskerin pseudouridine synthase 1)
- dtl (denticleless E3 ubiquitin protein ligase adapter)
- dvl2 (dishevelled segment polarity protein 2)
- eif4ebp3l (eukaryotic translation initiation factor 4E binding protein 3, like)
- elavl1a (ELAV like RNA binding protein 1a)
- elovl7b (ELOVL fatty acid elongase 7b)
- epb41l5 (erythrocyte membrane protein band 4.1 like 5)
- erbb2 (erb-b2 receptor tyrosine kinase 2)
- esco2 (establishment of sister chromatid cohesion N-acetyltransferase 2)
- etv4 (ETS variant transcription factor 4)
- etv5b (ETS variant transcription factor 5b)
- ezh2 (enhancer of zeste 2 polycomb repressive complex 2 subunit)
- fbl (fibrillarin rRNA 2'-O-methyltransferase)
- fgf3 (fibroblast growth factor 3)
- fgfr1a (fibroblast growth factor receptor 1a)
- foxh1 (forkhead box H1)
- ftr82 (finTRIM family, member 82)
- gbx1 (gastrulation brain homeobox 1)
- gdf3 (growth differentiation factor 3)
- gna13b (G protein subunit alpha 13b)
- gpc4 (glypican 4)
- grhl3 (grainyhead like transcription factor 3)
- gsc (goosecoid)
- gspt1l (G1 to S phase transition 1, like)
- has2 (hyaluronan synthase 2)
- hcfc1a (host cell factor C1a)
- hdac1 (histone deacetylase 1)
- heatr1 (HEAT repeat containing 1)
- her1 (hairy-related 1)
- her5 (hairy-related 5)
- her7 (hairy and enhancer of split related-7)
- irag2 (inositol 1,4,5-triphosphate receptor associated 2)
- irx7 (iroquois homeobox 7)
- itga5 (integrin subunit alpha 5)
- klf17 (KLF transcription factor 17)
- krt8 (keratin 8)
- lft1 (lefty1)
- mapk14a (mitogen-activated protein kinase 14a)
- med24 (mediator complex subunit 24)
- metap2b (methionyl aminopeptidase 2b)
- mych (myelocytomatosis oncogene homolog)
- nanog (nanog homeobox)
- ncapd2 (non-SMC condensin I complex, subunit D2)
- ncaph (non-SMC condensin I complex, subunit H)
- nipblb (NIPBL cohesin loading factor b)
- nolc1 (nucleolar and coiled-body phosphoprotein 1)
- nucleolin (nucleolin multifunctional protein)
- pak4 (p21 protein (Cdc42/Rac)-activated kinase 4)
- pcna (proliferating cell nuclear antigen)
- pip5k1aa (phosphatidylinositol-4-phosphate 5-kinase, type I, alpha, a)
- pkd2 (polycystic kidney disease 2)
- plrg1 (pleiotropic regulator 1)
- pou5f3 (POU domain, class 5, transcription factor 3)
- ppfia1 (PTPRF interacting protein alpha 1)
- prpf8 (pre-mRNA processing factor 8)
- rac1a (Rac family small GTPase 1a)
- racgap1 (Rac GTPase activating protein 1)
- rad21a (RAD21 cohesin complex component a)
- rarab (retinoic acid receptor, alpha b)
- ryk (receptor like tyrosine kinase)
- sae1 (SUMO1 activating enzyme subunit 1)
- sall4 (spalt-like transcription factor 4)
- slc16a1b (solute carrier family 16 member 1b)
- slc43a1a (solute carrier family 43 member 1a)
- smad5 (SMAD family member 5)
- smarca4a (SWI/SNF related BAF chromatin remodeling complex subunit ATPase 4a)
- smarcc1a (SWI/SNF related BAF chromatin remodeling complex subunit C1a)
- snai1a (snail family zinc finger 1a)
- snu13b (SNU13 homolog, small nuclear ribonucleoprotein b (U4/U6.U5))
- snw1 (SNW domain containing 1)
- sox11b (SRY-box transcription factor 11b)
- sox19a (SRY-box transcription factor 19a)
- sp5l (Sp5 transcription factor-like)
- ssrp1a (structure specific recognition protein 1a)
- stm (starmaker)
- tbx16 (T-box transcription factor 16)
- tbxta (T-box transcription factor Ta)
- tdgf1 (teratocarcinoma-derived growth factor 1)
- tmprss4a (transmembrane serine protease 4a)
- tnpo2a (transportin 2a)
- tor1 (torsin family 1)
- ttk (ttk protein kinase)
- uhrf1 (ubiquitin-like with PHD and ring finger domains 1)
- vangl2 (VANGL planar cell polarity protein 2)
- vgll4l (vestigial like 4 like)
- vox (ventral homeobox)
- vrtn (vertebrae development associated)
- wee1 (WEE1 G2 checkpoint kinase)
- wls (Wnt ligand secretion mediator)
- wnt8a (wingless-type MMTV integration site family, member 8a)

Set: convergent extension involved in gastrulation (GO:0060027)
